Organism: Homo sapiens
Source: SMPDB, Enrichment Map gene sets

Genes (20):
- VKORC1 (vitamin K epoxide reductase complex subunit 1)
- F7 (coagulation factor VII)
- F5 (coagulation factor V)
- F11 (coagulation factor XI)
- PLG (plasminogen)
- F2 (coagulation factor II, thrombin)
- F10 (coagulation factor X)
- COL1A1 (collagen type I alpha 1 chain)
- PLAT (plasminogen activator, tissue type)
- FGG (fibrinogen gamma chain)
- F3 (coagulation factor III, tissue factor)
- F12 (coagulation factor XII)
- KLKB1 (kallikrein B1)
- F8 (coagulation factor VIII)
- FGA (fibrinogen alpha chain)
- FGB (fibrinogen beta chain)
- F9 (coagulation factor IX)
- GGCX (gamma-glutamyl carboxylase)
- F13A1 (coagulation factor XIII A chain)
- F13B (coagulation factor XIII B chain)

Pathway: Lepirudin Action Pathway
Identifier: SMP0000278
